# diabetes, type 2

Organism: Homo sapiens
Source: Harmonizome dataset GAD Gene-Disease Associations
Set type: disease
Association: gene-disease associations curated from genetic association studies
Measurement: genetic association by data aggregation from genome-wide association and other genetic association studies

Genes (375):
UCP1, EXOC4, CAPN10, NOTCH2, SREBF1, SCGB1A1, VLDLR, THADA, CDK4, FABP2, ICAM1, LARS2, CCR2, G6PC2, KLF6, MTCH2, IKBKB, SDF2, MT1E, OR52I1, PCBD2, GSTT1, SORBS1, INSR, CDC123,
HMOX1, PNPLA3, PCSK1, NOS1AP, NOS2, PTGS2, PON1, APOE, CFB, CDKN2B, CCL5, COMT, UCP3, CD36, ITGA2, C5, KIR2DS4, NR3C1, CYP27B1, NR0B2, SHBG, MT2A, CCND2, ANXA1, REG1B,
EPHX2, LCAT, GAPDH, LMNA, LPL, PTPN22, CD38, AHSG, MMP3, IL6, PPP1R3A, GYS1, RBP4, PPARGC1A, MT-ND2, SGK1, PARP1, UTS2, ADM, MIF, TCF20, PEPD, MTNR1B, IDE, PCK1,
NPPA, FOXO1, PTPN1, CHI3L1, GPX1, CCL11, ABCC8, HNF1A, GIPR, HFE, NPY, NOX4, IL10, F7, CAT, DLC1, HSPA1B, AR, IFNG, ZNF7, PIK3CB, LPA, HTR2A, VDR, HNF4A,
KIR2DL1, SLC19A2, MT-ND1, KLF1, ALX4, KLF11, APOB, MTAP, CASP9, IL4, CHEK2, IL1RN, HAS3, TCF7, DRD2, LTA, IL6R, ADA, SLC6A4, OPRM1, TLR4, CYP2C19, CTLA4, LIPC, PDK4,
SERPINE1, KCNA7, SCNN1A, SIRT1, SUMO4, STX1A, GPD2, VCAM1, ARMS2, PKN2, WFS1, ALDH2, KLF12, SLC2A1, PPARA, NPPB, NDUFB6, CDKAL1, PON2, ADAM30, MTTP, APOA1, LRPAP1, HLA-DQA1, FABP3,
IL4R, REG1A, SELP, ALDOB, KLF4, RAPGEF1, SOS1, CCR5, LRGUK, WRN, FOXC2, CAMK1D, CCL2, HIF1A, IRS2, MC4R, NEUROD1, NR1H3, MTHFR, GPBAR1, CSF2, VEGFA, GHSR, LTC4S, ADRB3,
ADD1, TFAP2B, ADAMTS9, DDIT3, KCNQ1, INSRR, CXCL8, NR1H2, CYP2D6, KCNJ11, LGR5, NOX1, GCKR, KLF7, KLF8, BCO1, IAPP, LDLR, HAS2, MGST3, HLA-DQB1, CD14, NOS3, ALOX12, ADRB2,
PARL, CYP2C9, IDDM4, FXN, KIF11, NEUROG3, COMMD5, SELL, TRPM7, PRICKLE1, KLF16, GCG, F5, AGER, CETP, RRAD, CLPS, IGF1R, IL1A, ADRA2B, ADIPOR2, CBS, PREP, TGFB1, TRIM68,
IDDM3, CARTPT, TSPAN8, IL13, LEP, GCGR, ANGPTL4, IRS1, CMA1, AKR1B1, PKLR, TRIB3, CCKBR, SERPINA12, MT-ND3, HTR2C, ESR1, SLC2A4, PANK4, LCP1, HHEX, SLC2A2, CDKN2A, USF1, DCD,
ACE, SOD2, TNFRSF1B, GSTM1, APOA4, FAM241A, PIK3R1, TCF7L2, MT-TL1, GSTP1, MT1A, MMP9, GCK, SLC13A3, MS4A2, KLF15, BTC, GLP1R, KIR2DL3, IGFBP2, ARNT, RETN, BCL11A, GNB3, VWF,
AGT, SLC30A8, PCSK2, HLA-DPA1, CRP, GHRL, UCP2, ONECUT1, KLF3, INS, DIO2, TRPM6, GC, FGF2, PPP2R2C, OGG1, APOA2, ENPP1, NRF1, MET, FOXA2, KLF5, SLC12A5, GSTA1, FTO,
ZMIZ1, F12, HLA-DRB1, ABCA1, CXCR4, CASQ1, KLF13, TNFRSF1A, FABP6, ADIPOR1, HNF1B, ACE2, IL18, APOD, PPARG, LEPR, STAT4, MCM10, PDX1, PTEN, SHC1, KCTD15, EXT2, PAX4, PRKN,
FN3K, HSPA1L, ADIPOQ, KCNJ9, EDN1, ACP1, CDK5, SOD1, PRKCZ, XRCC1, RXRG, BCHE, APOC3, IL5RA, APOC2, NOS1, PDE3B, FGB, TNF, PVT1, F2, KLF2, PCLO, CST1, IGF2BP2,
APOA5, SDC2, MMP1, AGTR1, SMAD3, HNMT, IL1B, HK2, HSPA1A, JAZF1, IGF1, DUSP12, NQO1, WNT5B, NAMPT, GNPDA2, PREX1, CCK, CYBA, ELMO2, PRKCB, SYN1, SELE, CYB5R4, CDH22
